Organism: Caenorhabditis elegans
Source: Alliance of Genome Resources disease annotations
Evidence codes: IEA electronic annotation

Associated genes (3):
- rab-8 (Ras-related protein Rab-8A): implicated via orthology, IEA based on SEC4 (Sce)
- rab-10 (Ras-related protein Rab-10): implicated via orthology, IEA based on SEC4 (Sce)
- C47D12.2 (Dymeclin): implicated via orthology, IEA based on Dym (Mmu)

Further genes annotated to more specific terms (1):
- rab-33 (Ras-related protein Rab-33)

Disease: Smith-McCort dysplasia
A Dyggve-Melchior-Clausen disease that is characterized by short limbs and a short trunk with a barrel-shaped chest.
Identifier: DOID:0060247
Synonyms: SMC
Parent terms: is a Dyggve-Melchior-Clausen disease
Child terms with annotated genes: Smith-McCort dysplasia 1 (1); Smith-McCort dysplasia 2 (1)
